Relations of Homo sapiens KCNJ5-AS1 in MSigDB transcription factor motif sets, through Pathway Commons

KCNJ5-AS1 has its expression controlled by SMAD1.